# Neural stem cell, Nasal cavity

Organism: Mus musculus
Source: CellMarker 2.0
Tissue: Nasal cavity
Condition: normal

Marker genes (2):
- nestin: experiment (PMID 33362781)
- vimentin: experiment (PMID 33362781)

Cell Ontology: CL:0000047
Papers: Olfactory Ecto-Mesenchymal Stem Cell-Derived Exosomes Ameliorate Experimental Colitis via Modulating Th1/Th17 and Treg Cell Responses. Frontiers in immunology 2020 (PMID 33362781)
